Organism: Homo sapiens
Source: miEAA, NPInter mature

microRNAs (7):
hsa-miR-18b-5p hsa-miR-615-3p hsa-miR-4735-5p hsa-miR-100-5p hsa-miR-18a-3p hsa-miR-19b-1-5p hsa-miR-212-5p

microRNA set: NIP7
